Organism: Homo sapiens
Source: GenCC gene-disease validity submissions

Genes (1):
- ACTA1 (actin alpha 1, skeletal muscle): supportive (unknown, Orphanet) PMID:25747004

Disease: zebra body myopathy
Identifier: MONDO:0019949
